Aspergillus luchuensis: curated Gene Ontology annotations
Source: UniProt-GOA
Evidence codes: ISS sequence or structural similarity

ATP hydrolysis activity (molecular function, GO:0016887)
- bipA (Endoplasmic reticulum chaperone BiP): enables, ISS

polygalacturonase activity (molecular function, GO:0004650)
- pgaB (Probable endopolygalacturonase B): enables, ISS

endoplasmic reticulum lumen (cellular component, GO:0005788)
- bipA: located in, ISS

extracellular region (cellular component, GO:0005576)
- pgaB: located in, ISS

pectin catabolic process (biological process, GO:0045490)
- pgaB: involved in, ISS

positive regulation of DNA-templated transcription (biological process, GO:0045893)
- xlnR (Xylanolytic transcriptional activator xlnR): involved in, ISS

response to unfolded protein (biological process, GO:0006986)
- bipA: involved in, ISS

xylan catabolic process (biological process, GO:0045493)
- xlnR: involved in, ISS
